# Plaque build-up in arteries

Organism: Homo sapiens
Source: Enrichr library DisGeNET
Set type: genes associated with a disease
Resource: https://www.disgenet.org

Genes (11):
TGFBR3, WRN, CAVIN1, GGCX, LMNA, ALMS1, BANF1, ENG, COL3A1, CYP27A1, LDLRAP1
